L-tyrosine biosynthetic process
Schizosaccharomyces pombe, Gene Ontology annotations

The chemical reactions and pathways resulting in the formation of tyrosine, an aromatic amino acid, 2-amino-3-(4-hydroxyphenyl)propanoic acid.

Identifier: GO:0006571
Synonyms: tyrosine anabolism; tyrosine biosynthesis; tyrosine formation; tyrosine synthesis
Parent terms: is a aromatic amino acid biosynthetic process; is a erythrose 4-phosphate/phosphoenolpyruvate family amino acid biosynthetic process
Aspect: biological process
Evidence codes: EXP inferred from experiment; IBA biological aspect of ancestor; IEA electronic annotation; IMP mutant phenotype; NAS non-traceable author statement

Genes annotated directly (2):
- SPOM_SPAC56E4.03 (aromatic aminotransferase): involved in, NAS
- tyr1 (NADP-dependent prephenate dehydrogenase Tyr1): involved in, IMP PMID:15704224; EXP PMID:17248775; IEA; IBA
